GO term: vestibulocochlear nerve development
Species: Sus scrofa
Database: Gene Ontology annotations
Description: The process whose specific outcome is the progression of the vestibulocochlear nerve over time, from its formation to the mature structure. This sensory nerve innervates the membranous labyrinth of the inner ear. The vestibular branch innervates the vestibular apparatus that senses head position changes relative to gravity. The auditory branch innervates the cochlear duct, which is connected to the three bony ossicles which transduce sound waves into fluid movement in the cochlea.
Identifier: GO:0021562
Synonyms: acoustic nerve development; CN VIII development; cranial nerve 8 development; cranial nerve VIII development
Parent terms: is a cranial nerve development
Child terms with annotated genes: vestibulocochlear nerve maturation (1); vestibulocochlear nerve morphogenesis (4)
Aspect: biological process
Evidence codes: IEA electronic annotation

Genes annotated directly (1):
- NPR2 (natriuretic peptide receptor 2): involved in, IEA

Further genes annotated to more specific terms (4):
- NEUROG1 (neurogenin 1)
- NRP1 (neuropilin 1)
- TIFAB (TIFA inhibitor)
- NRP2 (neuropilin 2)
